Set: GP1b-IX-V activation signalling
Species: Homo sapiens
Database: Harmonizome dataset Reactome Pathways 2024
Link: https://reactome.org/PathwayBrowser/#/R-HSA-430116
Set type: pathway
Association: protein-pathway associations from curated pathways
Measurement: association by literature curation

Genes (12):
COL1A1, COL1A2, FLNA, GP1BA, GP1BB, GP5, GP9, PIK3R1, RAF1, SRC, VWF, YWHAZ
